Organism: Gallus gallus
Source: Gene Ontology annotations
Aspect: biological process
Evidence codes: IEA electronic annotation

Genes annotated directly (1):
- PARK2 (parkin RBR E3 ubiquitin protein ligase): involved in, IEA

Further genes annotated to more specific terms (3):
HPRT1, PARK7, VPS35

GO term: regulation of dopamine metabolic process
Any process that modulates the frequency, rate or extent of the chemical reactions and pathways involving dopamine.
Identifier: GO:0042053
Synonyms: regulation of dopamine metabolism
Parent terms: is a regulation of catecholamine metabolic process
Regulates: regulates dopamine metabolic process
Child terms with annotated genes: positive regulation of dopamine metabolic process (3); regulation of dopamine biosynthetic process (2)
